Inferior colliculus, central nucleus
Mus musculus, Enrichr library Allen Brain Atlas

Set type: genes expressed above or below the brain average in a brain structure
Resource: http://www.brain-map.org/

Up-regulated or higher (301):
Hjurp, Cavin1, Tmem179b, Tyrp1, Msi1, Gpr33, Sh3tc2, Adam17, Plac8l1, Crispld2, Pyroxd2, Kitl, MGC50722, Pla2g2e, Slc10a3, Lmf1, Traf4, P2ry14, Birc3, Fancc, Kprp, Tbc1d25, Lrrc19, Neurog3, Tceal7,
Fzd1, Ttc24, Hcn1, Ifna4, Ankrd44, Coch, Adgrg6, Trim50, Wnt3, Zfp526, Plxdc1, Adam12, Rgr, Plk5, Ppp1r35, Col24a1, Trim10, Tpbg, Invs, Kirrel1, Lrig3, Cebpe, C19ORF66, Ncf2, Plin5,
Rora, Lipc, Msrb3, Otoa, Elmod2, Stag2, Ubqln2, Tnfrsf11a, Apln, Gip, OR3A3, Popdc2, Dennd4b, Or10s1, Bpifb6, Slco2a1, Crybb2, Zfhx4, Casp2, Apoh, Rnf186, Has2, Il33, Wfdc5, Slc2a2,
Polm, Scarf2, Hmgcll1, Nfkb2, Gipc2, Gbp2, Yars2, Smad6, Ripor3, Mei4, Ndst3, Kcnh5, Emb, Grip2, Vegfa, Tbc1d21, Pcdhb5, Prdm16, Pacsin2, Mcub, Insl6, C18ORF8, SLFN12L, Lrrc10, Lrrc61,
Atm, Palld, Ralgapa2, Mecom, Zfp462, Sema7a, Chrna7, ZNF226, Rpp25, Pola1, Catsperb, Sp1, Depdc1a, Ptprm, En1, Kcnab3, Lrfn3, Per3, Kel, Hif1a, Ankrd34c, Ndst4, Ambn, Cubn, Slc2a9,
Plcxd2, Cebpg, Napsa, Gabrb2, Tfap2d, Slc47a1, Ube2t, Mei1, Hjv, Ttn, Ptrh1, Or9q1, Vsig10, Casp8, Kat2b, Ppil4, Ephb1, Pik3c2g, Pfkfb1, Rassf10, Adarb2, Smarcd3, Psmb9, C19ORF40, Fam3b,
CXORF23, Asgr2, Pvalb, Gli3, Sema6a, C17ORF59, Popdc3, Krt14, Myocd, Septin1, Ift122, Cntn5, Rab8a, Pfas, Spata25, Sox6, Sox14, Meis3, C16ORF78, Ap4s1, Aqp2, Cars1, Pak4, S100a14, Wbp2nl,
Sst, Pygm, Klhl1, Cntn4, Cbln2, Cxxc4, Tcf7l2, Yeats4, Atpsckmt, Pcsk6, Acsbg1, Zscan5b, Gpam, Opn1sw, Lcn6, Krt16, Slc61a1, Hyal4, Actbl2, Krtap15-1, Lrrc3c, Ube2e1, Smpdl3b, Acap1, Odf1,
Haus7, Anxa1, Litaf, Gin1, Nrk, Sema3f, Ccin, Pcdh7, Btn2a2, Kcnj1, Minpp1, Hepacam, Fabp4, Otx2, Crybb3, Wdfy1, Dydc1, Insm2, Sh2d4a, Kcnq4, C14ORF93, Adcy7, Cntn6, Slc16a1, C3ORF62,
Mrgprx3-ps, Ildr1, Bdkrb1, Heatr5a, Pigv, Rtkn2, Cyth3, Sharpin, L3mbtl4, Rdm1, Cdkn3, Pex7, Wfdc9, Upk3a, Ttbk1, Akap7, Fgf17, Lrrk1, Or2c1, Smc2, Gfer, Ddo, Prkd1, Rab32, Rasgrp2,
Rtp1, Hpx, Cecr2, Tsga10ip, Clec4n, Atp7b, Celsr1, Dtwd2, Xpnpep2, Pals2, Exd1, Irx2, Vav2, MRGPRX4, Prss27, Nat2, Meox1, Ahnak, Col18a1, C7ORF62, Naa50, Mmp27, Zfhx3, AIM1, Gas2,
Neto2, Adamts9, Edn2, Sox17, Taar6, Nup35, Naxe, Angpt4, Nherf4, Cftr, Megf11, Tigd2, Fgd1, Stk24, Plxna1, Crip1, Or1b1, Pim3, Tle2, Depdc1b, Foxred2, Trim29, Mab21l1, Or8i2, Sema3b,
Tmem132c

Down-regulated or lower (300):
Kcng3, Ikzf3, Nrp2, Ppp2ca, Tex22, Cbx5, Acads, Noc2l, Galr1, Acp2, Ccnh, Pnpla2, Ust, Enox1, Arr3, Mettl6, Wdr47, Cadps2, Dnaja4, Syt17, Sec63, Aldh18a1, Tipin, Txndc5, Rps21,
Trhde, Ascc2, Vma22, Entpd5, Slc26a8, C12ORF10, L2hgdh, Pak2, Eif2s1, Hinfp, Mab21l2, Nhp2, Lmo7, Tbck, Nucb2, Smc5, Eef1b2, Nfu1, Mpnd, Glo1, Pcgf1, Top3b, Kcnv2, Lrrc57, KIAA0895,
Eif3m, C19ORF43, Cdc34, Plod2, Lig1, Sema5a, Nup43, LOC102288414, Pip5k1b, Cog2, Arx, Slc16a4, Bcat2, Naa16, Arhgdia, ZNF764, Dcxr, Gtf3c5, Il4, Mef2b, Aldh16a1, Ilkap, Mgat1, Txndc11, Gimap8,
Cnot1, Rps15, C17ORF70, Larp1, Ift52, Mpdz, Dhrs11, Prkag2, Cant1, Srbd1, C1ORF35, Chchd5, Galnt11, Cdkn2c, Tspan33, Gabrb1, Clip4, Heatr1, Arl4a, Ube2a, Dhcr7, Lgals12, Pan3, Rin2, Eif2b2,
Prelid3b, Ppfia2, Lman2l, Lmbrd1, Fkbp3, Mrpl32, Npy2r, Aimp2, Rad54l, Ipo13, Homer2, Ttl, Fabp5, Tmem205, Cnot6l, Arf3, ISY1-RAB43, Azin1, Sltm, Rtn4rl1, Sf3a1, Crh, Hbs1l, Rpl18a, Ilf2,
Actn4, Asb6, Egr4, Cdo1, Cmpk1, Tsen34, Slc25a22, Trmt6, Fads1, Poc1a, UGT1A3, Rag1, Fgf3, Mms19, Cacna2d3, Aspdh, Fis1, Trpc7, Zfp608, Snrnp27, Fgd2, Eif6, Trappc2l, Tmem39b, Adgrl2,
Eif2b4, Pcsk4, Proz, Myl6b, Gnpat, Bahcc1, C5ORF30, Use1, Gpr85, Rpn1, Trpc5, Fam53a, Anapc4, Zfp879, Phf23, F2, Myo5b, Fhad1, Arpc1a, Sav1, Edf1, Abhd16a, Mrps12, Pnma2, Plbd1,
Vps37c, Nle1, Tmem53, Mkln1, Rab24, Mttp, Clptm1l, Ssr3, Actg1, Spcs2, Gk, Tmbim6, Retreg1, Crim1, Terf1, C19ORF60, Emd, Nab1, Lias, C3ORF38, Fah, Tmeff1, Bbs7, Rexo2, Eefsec,
C1ORF85, Trafd1, Dtnbp1, Trappc5, Comt, Atp11b, Rab27a, Gps1, Trmt5, Tomm6, Myh4, Lgals8, Hook2, Abl2, Cyp51, Rab3b, Nol3, Cox7a2, Mical2, Ufsp1, C19ORF47, Morn3, Wbp4, Slit2, Ybx1,
Tmem175, Haus8, Rcsd1, Pecr, Fbxo8, Rnps1, Tmem9b, Gtf3c2, Psmd3, Rassf7, Dync1li1, Rabl2, Gtf2h2, Prr12, Dnajb4, Ncstn, Yap1, Als2, Spats2, Carm1, Osgin1, Fabp3, Rnf167, Sass6, Pfdn2,
Snx10, Slc36a2, Mmp17, Vps28, Nme3, Ddi2, Tmem186, Rmnd1, Zfp410, Aup1, Thop1, Bckdk, Smpd4, Zdhhc5, Dhx30, Riox2, Tarm1, Mrpl27, Rnf121, Pik3r4, Rps13, Sptlc1, Hook3, Kcnj6, Arhgdig,
Plscr3, Rpl22, Cntn1, Ap3s1, Tars1, Col19a1, Evi2b, Fdft1, Dcdc2a, Exosc6, Snca, Bcl2l2, Hgfac, Emilin2, Syt4, Epm2aip1, Oma1, Tmed4, Pex5, Angel2, Cfap68, Egln2, Exoc7, Camk1g, Anln
